# mitotic cleavage furrow ingression

Organism: Mus musculus
Source: Gene Ontology annotations
Aspect: biological process
Evidence codes: IGI genetic interaction

Advancement of the mitotic cleavage furrow from the outside of the cell inward towards the center of the cell. The cleavage furrow acts as a 'purse string' which draws tight to separate daughter cells during mitotic cytokinesis and partition the cytoplasm between the two daughter cells. The furrow ingresses until a cytoplasmic bridge is formed.

Genes annotated directly (1):
- Arf1 (ARF GTPase 1): involved in, IGI with UniProtKB:P61209 PMID:27535433

Identifier: GO:1990386
Parent terms: is a cleavage furrow ingression; is a mitotic cytokinetic process
